Organism: Homo sapiens
Source: Enrichr library GlyGen Glycosylated Proteins 2022
Set type: proteins carrying a glycan
Resource: https://www.glygen.org/

Genes (28):
- COL6A6 (collagen type VI alpha 6 chain)
- LAMC1 (laminin subunit gamma 1)
- L1CAM (L1 cell adhesion molecule)
- KLK1 (kallikrein 1)
- CALU (calumenin)
- LAMA4 (laminin subunit alpha 4)
- CEACAM8 (CEA cell adhesion molecule 8)
- PSAP (prosaposin)
- PTGDS (prostaglandin D2 synthase)
- OLFML3 (olfactomedin like 3)
- COL12A1 (collagen type XII alpha 1 chain)
- JCHAIN (joining chain of multimeric IgA and IgM)
- THBS2 (thrombospondin 2)
- HSPG2 (heparan sulfate proteoglycan 2)
- FN1 (fibronectin 1)
- PRELP (proline and arginine rich end leucine rich repeat protein)
- DCN (decorin)
- COL6A2 (collagen type VI alpha 2 chain)
- LTF (lactotransferrin)
- ITIH4 (inter-alpha-trypsin inhibitor heavy chain 4)
- HYOU1 (hypoxia up-regulated 1)
- SSR1 (signal sequence receptor subunit 1)
- UMOD (uromodulin)
- VWF (von Willebrand factor)
- LTBP1 (latent transforming growth factor beta binding protein 1)
- KLK3 (kallikrein related peptidase 3)
- PLAT (plasminogen activator, tissue type)
- THBS1 (thrombospondin 1)

Set: G23432EQ
